# BCL6

Organism: Homo sapiens
Source: miEAA, miRTarBase mature

microRNAs (13):
- hsa-miR-10a-5p
- hsa-miR-124-3p
- hsa-miR-127-3p
- hsa-miR-155-5p
- hsa-miR-187-3p
- hsa-miR-205-5p
- hsa-miR-21-5p
- hsa-miR-30b-5p
- hsa-miR-335-5p
- hsa-miR-339-5p
- hsa-miR-346
- hsa-miR-544a
- hsa-miR-9-5p
